Organism: Homo sapiens
Source: DisGeNET, all sources
Class: Neoplastic Process

Score 0.3 or more (2):
SDHC, SDHAF2

Score below 0.1, mostly text-mined (141):
AFP, TP53, MLH1, NF2, APC, CTNNB1, MRC1, MSH2, PTEN, SDHD, DICER1, HOTAIR, CDKN2A, MYC, RET, SDHB, BAP1, RASSF1, APLNR, AKT1, ALB, ANXA2, FAS, FASLG, AR,
ABCC6, BRCA1, BRAF, BRCA2, CASP8, CDC20, CDH1, CDK4, CDKN1B, CSF2, CYP19A1, E2F4, EGFR, ERG, F9, FHIT, FHL1, FOLR1, FOLR2, G6PD, GAB1, GOT2, GPX1, CXCL2, GSTM1,
HMOX1, HSPA4, IGF2, IGH, IL4, KIF5B, LGALS3, SMAD4, MDM4, MMP14, MMP15, MYCN, NF1, CCN3, NTHL1, PAX4, PAX5, PDCD1, PIM1, PLXNA1, TAS2R38, PTCH1, PTGS2, RAB6A, MOK,
PLAAT4, RPL10, RREB1, RTKN, CCL2, CX3CL1, SFRP5, SKP2, TNF, HSP90B1, TSC2, VHL, WT1, XIST, CCDC6, HMGA2, TKTL1, RASAL1, MBD2, CLDN1, ARHGEF2, TRIP13, GDF15, MFN2, DLEU1,
YAP1, GADD45G, ENDOD1, IGHV3OR16-7, IGHV3-69-1, CD274, ING4, CEP55, URGCP, KDM3A, PELI1, SOX17, ZNF671, CD276, SHARPIN, ABHD11, MARVELD1, MTDH, KLB, BICDL3P, CASC2, H19, MALAT1, BCAR4, MIR140,
MIR141, MIR155, MIR199A1, MIR199A2, MIR200B, MIR200C, MIR23A, MIR26B, MIR34A, MIR378A, CDKN2B-AS1, CCAT1, PCAT1, LOC102723407, LOC102724971, H19-ICR

Disease: Multiple tumors
UMLS: C0260037
